# lipoate biosynthetic process

Organism: Candida dubliniensis CD36
Source: Gene Ontology annotations
Aspect: biological process
Evidence codes: IEA electronic annotation

The chemical reactions and pathways resulting in the formation of lipoate, 1,2-dithiolane-3-pentanoate, the anion derived from lipoic acid.

Genes annotated directly (1):
- LAB5 (putative lipoate synthase): acts upstream of or within, IEA

Identifier: GO:0009107
Synonyms: lipoate anabolism; lipoate biosynthesis; lipoate formation; lipoate synthesis; lipoic acid anabolism; lipoic acid biosynthesis
Parent terms: is a fatty acid biosynthetic process; is a lipoate metabolic process; is a sulfur compound biosynthetic process
